Organism: Homo sapiens
Source: HGNC gene groups

Secretory carrier (5):
SCAMP4, SCAMP2, SCAMP1, SCAMP3, SCAMP5

Synaptogyrins (4):
- SYNGR2 (synaptogyrin 2)
- SYNGR3 (synaptogyrin 3)
- SYNGR1 (synaptogyrin 1)
- SYNGR4 (synaptogyrin 4)

Synaptophysins (4):
SYNPR, SYP, SYPL1, SYPL2

Gene group: Tetraspan vesicle membrane proteins
References: PMID:11893164.
Identifier: HGNC group 1474
Parent terms: subgroup of Tetraspan junctional complex superfamily
Child terms with annotated genes: Secretory carrier membrane proteins (SCAMP) (5); Synaptogyrins (SYNGR) (4); Synaptophysins (SYP) (4)
